# pulmonary fibrosis

Organism: Rattus norvegicus
Source: Rat Genome Database disease ontology annotations
Evidence codes: IDA direct assay; IEP expression pattern; IMP mutant phenotype; ISO sequence orthology

An interstitial lung disease that is characterized by destruction, scarring, and thickening of the interstitial lung tissues and progressive pulmonary function loss in a restrictive pattern, has symptom progressive shortness of breath, fatigue, and chronic cough, possibly has material basis in exposure to certain chemicals, autoimmune conditions, and radiation. It can be caused by inhaling hazardous chemicals, certain diseases, medication and genetics or unknown causes.

Genes annotated directly (205):
- Abca3 (ATP binding cassette subfamily A member 3): ISO from CTD PMID:26780485
- Ace: IEP PMID:20581171; IMP PMID:17506716; IMP PMID:17506718; 2 more
- Ace2: ISO PMID:20581171; ISO from CTD PMID:27550926
- Acta2 (actin alpha 2, smooth muscle): ISO from CTD PMID:30639579
- Adipoq: ISO from CTD PMID:25945502
- Ager: IEP PMID:24226635; ISO PMID:22669512
- Agt: ISO from CTD PMID:28960804 | treatment, IMP PMID:24168260
- Agtr1a: ISO PMID:18500976
- Agtr2: ISO PMID:18500976
- Alox5: ISO PMID:8621765
- Anxa1 (annexin A1): IEP PMID:9269316
- Ap3b1: ISO PMID:12125811
- Apoa1: ISO PMID:20463180
- Areg: ISO from CTD PMID:26817844
- B3gat1: IEP PMID:24127863
- Bad: IEP PMID:18198484
- Bdkrb1: ISO PMID:20451601
- Bdnf (brain-derived neurotrophic factor): ISO PMID:12917229
- Bmp7 (bone morphogenetic protein 7): ISO from CTD PMID:17975199
- Brd4: treatment, ISO PMID:23759512
- Calca: ISO from CTD PMID:17365031
- Calr: ISO PMID:18563736
- Cat: ISO from CTD PMID:19684199; ISO PMID:21190578
- Cav1: ISO PMID:18759267; ISO from CTD PMID:36053221
- Ccl11: ISO from CTD PMID:16314464; ISO PMID:16314464; ISO PMID:17620002
- Ccl17: IEP PMID:15993846; ISO PMID:19715610
- Ccl19: ISO PMID:17717200
- Ccl2: IEP PMID:7525714; ISO from CTD PMID:16324872; ISO PMID:20833968
- Ccl21 (C-C motif chemokine ligand 21): ISO PMID:17717200
- Ccl22: IEP PMID:15993846; ISO PMID:19715610
- Ccl3: ISO from CTD PMID:16324872
- Ccl4: ISO from CTD PMID:17720292
- Ccl5: ISO from CTD PMID:17620002; ISO PMID:20833968
- Ccn2: ISO from CTD PMID:15298857 | treatment, IEP PMID:19154443
- Ccr2: ISO from CTD PMID:14609568; ISO PMID:15743780
- Ccr3: ISO from CTD PMID:16314464; ISO PMID:16314464
- Ccr4: IEP PMID:15993846
- Ccr5: ISO PMID:15802346; ISO PMID:19762220
- Ccr8: IEP PMID:15993846
- Cd28: ISO PMID:20395561
- Cd36: IMP PMID:19439069 | severity, ISO PMID:20056742
- Cd86: ISO PMID:20395561
- Cdh1: IEP PMID:20495078; ISO PMID:16924102
- Cebpa: ISO from CTD PMID:29078374
- Cebpb (CCAAT/enhancer binding protein beta): ISO from CTD PMID:17177178
- Cfd: ISO from CTD PMID:22832039
- Cflar: ISO PMID:22582174
- Chi3l1: severity, ISO PMID:20888745
- Chia: ISO PMID:35122869
- Chit1: ISO PMID:19347743 | treatment, ISO PMID:35122869; ISO PMID:35679109; ISO PMID:36934237
- Chrm3: ISO PMID:18480105
- Cma1: ISO from CTD PMID:15297733
- Col1a1: IEP PMID:7511187; ISO PMID:31838832 | treatment, ISO PMID:17579094
- Col1a2: IEP PMID:7511187
- Col3a1: ISO from CTD PMID:26817844 | disease progression, ISO PMID:31838832
- Col5a2: ISO from ClinVar PMID:25741868
- Csf2: IEP PMID:9881949; ISO from CTD PMID:17894541
- Csf3: ISO from CTD PMID:17894541
- Ctrc: treatment, ISO PMID:32900484
- Cxcl2: ISO from CTD PMID:16324872
- Cxcr2: ISO PMID:18836137
- Cxcr3: ISO PMID:15254596
- Cysltr1: IEP PMID:20959046; ISO PMID:14970333
- Cysltr2: ISO from CTD PMID:15328359; ISO PMID:15328359; ISO PMID:20497024
- Defb1: ISO PMID:17000097
- Defb4: ISO PMID:17000097
- Defb5: ISO PMID:17000097
- Dkc1: ISO from ClinVar
- Dnm1l: IEP PMID:25284615; ISO PMID:25284615
- Dsp: ISO from CTD PMID:28166215
- Edn1: IEP PMID:9279246; ISO from CTD PMID:17235729; ISO PMID:8099638; 1 more
- Egf: ISO from CTD PMID:17266442
- Egfr: IEP PMID:7524566; ISO PMID:21177177; ISO PMID:8879184
- Egr1: ISO PMID:19679873; ISO PMID:20539010 | disease progression, ISO PMID:19347046
- Elane (elastase, neutrophil expressed): IMP PMID:19995276
- Eln (elastin): ISO from CTD PMID:10761639
- F2: ISO PMID:21312187
- F5: severity, ISO PMID:11307811
- Fam13a: ISO from ClinVar PMID:25741868; ISO from CTD PMID:28166215
- Fgf1: ISO from CTD PMID:16324872
- Fgf2 (fibroblast growth factor 2): ISO from CTD PMID:8952537
- Fgf7: ISO from CTD PMID:15677771
- Fn1: ISO from CTD PMID:26817844
- Fyn: ISO from CTD PMID:30658076
- Gch1: treatment, IEP PMID:23739137
- Grem1: ISO from CTD PMID:17975199
- Gstp1 (glutathione S-transferase pi 1): ISO PMID:17044913
- Habp2: IEP PMID:20818495
- Hgf (hepatocyte growth factor): ISO from CTD PMID:16324872; ISO PMID:8952317
- Hmgb1 (high mobility group box 1): ISO from CTD PMID:27616297
- Hmox1: ISO from CTD PMID:15814490
- Hsp90aa1: treatment, IEP PMID:37666859
- Hsp90ab1: IEP PMID:24670792
- Hspa1a: ISO from CTD PMID:37307957
- Hspa1b: ISO from CTD PMID:37307957
- Hspa5: ISO PMID:22227563
- Hspd1: IEP PMID:11746186
- Icam1: IEP PMID:19254480
- Igf1: ISO from CTD PMID:15286697
- Igfbp3: ISO PMID:15681824
- Igfbp5: ISO PMID:15681824
- Il12b: ISO from CTD PMID:12193738; ISO PMID:18598692; ISO PMID:20176803
- Il13: ISO from CTD PMID:15322207; ISO PMID:19654941; ISO PMID:20176803 | treatment, IEP PMID:19154443
- Il15 (interleukin 15): ISO PMID:21309737
- Il17a: IEP PMID:24721403; ISO PMID:18338242; ISO PMID:20176803
- Il18: ISO PMID:15308504; ISO PMID:18598692
- Il18r1: ISO PMID:15308504
- Il1a: IEP PMID:9100454; ISO PMID:17309781
- Il1b: IDA PMID:23132788; IEP PMID:19945540; ISO from CTD PMID:17266442; 1 more
- Il1rl1: ISO PMID:17454104
- Il1rn: ISO from CTD PMID:18403674; ISO PMID:7767546 | disease progression, ISO PMID:17056243 | susceptibility, ISO PMID:10934117
- Il4: ISO from CTD PMID:12574379; ISO PMID:20490462; ISO PMID:20861649 | treatment, IEP PMID:24269241
- Il5 (interleukin 5): ISO PMID:14975941; ISO from CTD PMID:17620002; ISO PMID:17986108
- Il6: ISO from CTD PMID:17266442; ISO PMID:20846163
- Il9: ISO PMID:11306428
- Jag1: IEP PMID:27982686
- Kif15: ISO from ClinVar PMID:35417304
- Lamb1: ISO from CTD PMID:28444932
- Lepr: ISO PMID:21317313
- Lias: ISO from CTD PMID:32017981
- Mbl2: ISO PMID:18637104
- Mecp2 (methyl CpG binding protein 2): ISO from CTD PMID:21435439
- Mfn2: treatment, IEP PMID:24912636
- Mir101a: ISO from CTD PMID:28726637
- Mir10a: ISO from CTD PMID:25926378
- Mir122: ISO from CTD PMID:25926378
- Mir125a: ISO from CTD PMID:30658076
- Mir140: ISO from CTD PMID:25926378
- Mir145: ISO from CTD PMID:25926378
- Mir193a: ISO from CTD PMID:30744607
- Mir200c: ISO from CTD PMID:25926378
- Mir21: treatment, IEP PMID:29084974
- Mir223: disease progression, IEP PMID:32329871
- Mir26b: ISO from CTD PMID:25926378
- Mir30a: IEP PMID:25284615; ISO from CTD PMID:25926378
- Mir326: ISO from CTD PMID:25926378
- Mir345: ISO from CTD PMID:25926378
- Mir425: ISO from CTD PMID:25926378
- Mir451a (microRNA 451a): ISO from CTD PMID:34460027
- Mir490: ISO from CTD PMID:33482250
- Mkln1: ISO from CTD PMID:38460002
- Mmp1: IDA PMID:22571259
- Mmp2: ISO from CTD PMID:21468558
- Mmp3: ISO PMID:21871427
- Mmp9: IEP PMID:17121240; ISO from CTD PMID:21468558 | treatment, IEP PMID:23318412
- Mt2: ISO from CTD PMID:18528683
- Mtor: ISO from CTD PMID:28936961
- Muc5ac: IEP PMID:14680076; ISO PMID:19154443
- Muc5b (mucin 5B, oligomeric mucus/gel-forming): ISO from ClinVar PMID:25741868
- Naf1: ISO from ClinVar PMID:25741868
- Nfe2l2: IDA PMID:19138753; ISO from CTD PMID:23570914
- Ngf: ISO PMID:12917229
- Ngfr: ISO PMID:17576803
- Nkx2-5: IEP PMID:19395679
- Nos2: ISO PMID:20668217
- Notch1: IEP PMID:27982686
- Ntrk2: ISO PMID:21330466
- Ogg1: ISO from CTD PMID:35654123
- Parn (poly(A)-specific ribonuclease): ISO from ClinVar PMID:16199547
- Parp1: ISO PMID:23260200; ISO from CTD PMID:27704718
- Pdgfa: ISO from CTD PMID:16324872
- Pdgfb: ISO from CTD PMID:15286697; ISO PMID:21868503; ISO PMID:22523431
- Pdgfra: IEP PMID:9458803
- Plau: ISO PMID:12376355 | treatment, IDA PMID:23327706; ISO PMID:7516275
- Pot1: ISO from ClinVar PMID:25741868
- Psen2: ISO PMID:10518543
- Ptgs2: IEP PMID:17825173; ISO PMID:21681100
- Ptx3: ISO from CTD PMID:22210019
- Scgb1a1: IEP PMID:16369113; ISO PMID:21239758
- Scgb3a2: ISO PMID:21478551
- Serpina1: ISO from CTD PMID:72955
- Serpina3n (serpin family A member 3N): treatment, ISO PMID:32900484
- Serpine1: IEP PMID:16224526; ISO PMID:20061390 | treatment, IMP PMID:22659625
- Sftpa1: ISO PMID:10543276 | disease progression, ISO PMID:19347046 | susceptibility, ISO PMID:13680361
- Sftpb: susceptibility, ISO PMID:13680361
- Sftpc: ISO from ClinVar PMID:11893657; ISO PMID:16251411 | susceptibility, ISO PMID:20656946
- Sirt3: ISO from CTD PMID:40840615
- Skil: ISO from CTD PMID:23590892
- Smad4: treatment, IDA PMID:22558986; IEP PMID:21941776
- Smad7 (SMAD family member 7): ISO from CTD PMID:23590892
- Sod1: ISO from CTD PMID:26699812
- Sod3: ISO from CTD PMID:15298984
- Sparc (secreted protein acidic and cysteine rich): ISO PMID:31838832
- Spp1: ISO from CTD PMID:25216247; ISO PMID:31838832
- Stat1: IDA PMID:16806015
- Stat3: ISO PMID:22684844; ISO from CTD PMID:30658076
- Stat6: ISO from CTD PMID:26699812
- Tab2: treatment, ISO PMID:32506869
- Terc: ISO from ClinVar PMID:15082312
- Tert: ISO from ClinVar PMID:12167716
- Tfpi: treatment, ISO PMID:16338226
- Tgfa: ISO from CTD PMID:18424623
- Tgfb1: IMP PMID:19439069; ISO from CTD PMID:15286001; ISO PMID:18403781; 3 more | treatment, IEP PMID:26822530
- Tgfbr2: IEP PMID:17077588
- Timp1: ISO from CTD PMID:21468558 | treatment, IEP PMID:23318412
- Tinf2: ISO from ClinVar PMID:18252230
- Tlr2: ISO PMID:19109203; ISO PMID:20610040
- Tlr4: ISO PMID:20017955; ISO PMID:20610040
- Tlr9: ISO PMID:18633634
- Tmem63b: ISO from ClinVar PMID:25741868
- Tnf: ISO from CTD PMID:11394717; ISO PMID:12030733; ISO PMID:17454104; 2 more | treatment, ISO PMID:19154443
- Top2a: susceptibility, ISO PMID:16180014
- Twist1: ISO PMID:19893041
- Vwf: IEP PMID:8811296
- Zcchc8: ISO from ClinVar PMID:25741868

Further genes annotated to more specific terms (53):
Ackr1 Akt1 Atp11a Ccl12 Cftr Crlf2 Ctss Cxcl14 Cxcl6 Ddr1 Dpp9 Ehmt2 Ep300 Esr1 F3 Fas Faslg Fgfr2 Fosl2 Gper1 Hba-a1 Hba-a2 Hbb-b1 Hif1a Hspa1l
Il2ra Klrk1 Mapt Mill1 Mir184 Mir31 Muc1 Nop10 Pkd1 Rnase3 Rora Rpa1 RT1-Db1 Rtel1 Scn2a Serpine2 Setd2 Slc40a1 Smad2 Smad6 St14 Stn1 Thbd Tnni3 Trpa1
Tslp Wnt5a Ythdf1

Identifier: DOID:3770
Synonyms: fibrosing alveolitides; Fibrosing Alveolitis; fibrosis of lung; pulmonary fibroses
Parent terms: is a interstitial lung disease; is a Fibrosis
Child terms with annotated genes: idiopathic pulmonary fibrosis (75); diffuse pulmonary fibrosis (1); Pulmonary Fibrosis and/or Bone Marrow Failure Syndrome, Telomere-Related (13)
